Set: magnesium ion homeostasis
Species: Homo sapiens
Database: Harmonizome dataset GO Biological Process Annotations 2015
Description: Any process involved in the maintenance of an internal steady state of magnesium ions within an organism or cell. (Gene Ontology, GO_0010960)
Link: http://amigo.geneontology.org/amigo/term/GO:0010960
Set type: biological process

Genes (11):
EGFR KCNA1 XK KEL TRPM7 MTSS1 EDN3 TFAP2B TRMT10A CNNM2 ANK3
